# PMC6308911-mmc1.xlsx-ChEA IR IGH NGH-Unnamed 32 INSR

Organism: Homo sapiens
Source: Enrichr library Rummagene kinases
Set type: gene sets mined from supplementary tables of open-access papers
Resource: https://rummagene.com/

Genes (44):
- ABCB5 (ATP binding cassette subfamily B member 5)
- ACVR2A (activin A receptor type 2A)
- AKAP9 (A-kinase anchoring protein 9)
- ANK3 (ankyrin 3)
- AR (androgen receptor)
- AVPR1A (arginine vasopressin receptor 1A)
- B4GALT6 (beta-1,4-galactosyltransferase 6)
- BCL2L1 (BCL2 like 1)
- CRISPLD2 (cysteine rich secretory protein LCCL domain containing 2)
- DAB1 (DAB adaptor protein 1)
- EEF1A2 (eukaryotic translation elongation factor 1 alpha 2)
- ELMO1 (engulfment and cell motility 1)
- EZR (ezrin)
- FAM171A2 (family with sequence similarity 171 member A2)
- FRAS1 (Fraser extracellular matrix complex subunit 1)
- GPRC5C (G protein-coupled receptor class C group 5 member C)
- HNRNPA2B1 (heterogeneous nuclear ribonucleoprotein A2/B1)
- HOPX (HOP homeobox)
- IL6 (interleukin 6)
- KCNAB1 (potassium voltage-gated channel subfamily A regulatory beta subunit 1)
- KIT (KIT proto-oncogene, receptor tyrosine kinase)
- LEP (leptin)
- LIN7A (lin-7 cell polarity scaffold A)
- MAF (MAF bZIP transcription factor)
- MET (MET proto-oncogene, receptor tyrosine kinase)
- MMP17 (matrix metallopeptidase 17)
- MTUS1 (microtubule associated scaffold protein 1)
- OLFM2 (olfactomedin 2)
- OSTN (osteocrin)
- PI15 (peptidase inhibitor 15)
- PLXDC2 (plexin domain containing 2)
- RAMP1 (receptor activity modifying protein 1)
- SAA1 (serum amyloid A1)
- SAA2 (serum amyloid A2)
- SDK1 (sidekick cell adhesion molecule 1)
- SEMA3D (semaphorin 3D)
- SFRP2 (secreted frizzled related protein 2)
- SFRP4 (secreted frizzled related protein 4)
- SLCO4C1 (solute carrier organic anion transporter family member 4C1)
- SMPDL3A (sphingomyelin phosphodiesterase acid like 3A)
- SNRPE (small nuclear ribonucleoprotein polypeptide E)
- TCF4 (transcription factor 4)
- TLR3 (toll like receptor 3)
- TMEM119 (transmembrane protein 119)

Study: PMC6308911
